# THAP9 (THAP domain containing 9)

Organism: Homo sapiens
Source: ChEA3 tissue library, retina
Content: genes co-expressed with the factor in samples of this tissue

Co-expressed genes (300):
OSGEPL1, AASDH, ZNF214, ZBED8, ZNF10, ZNF197, ZNF138, METTL14, WDR35, ZNF502, ZBED8L, RP11-213G2.3, PDIK1L, TADA1, MATR3, AC125232.1, ZNF518A, MIOS, ZMYM2, RSBN1, SP4, FZD3, ZNF879, CAND1, MED7,
MIER3, CASD1, CRBN, MFSD8, MAP4K3, ZNF678, MATCAP2, TOP2B, ZNF189, RMND5A, EPM2A, ZFP37, TTC32, RSBN1L, N4BP2, GIN1, TMEM170B, ZNF721, RP4-777O23.3, CNOT7, ZNF572, IQCB1, GKAP1, MRPL50, ZMYM5,
FAM184A, HSF2, ZBTB44, ACVR2A, SPAST, REPS1, ANKRD46, ELMOD2, PMS1, RFX3, KBTBD6, C1QTNF3-AMACR, RAB28, USPL1, CCNT2, ZFP2, SMARCA5, YAE1, HFM1, LZTFL1, AKT3, CD207, PCM1, LCA5, MICU3,
ZNF454, IFT74, ZBTB10, ZDHHC21, KCNA3, PTAR1, FASTKD1, ARMC2, SAMTOR, DCP2, SPAG16, ALG10, CETN3, ARMC8, NT5C3A, ZBTB6, EFCAB7, ZNF12, STXBP5L, ETNK1, AUH, ZBTB41, LARP1B, CEP85L, GNPDA2,
TTC21B, ANKRD26, SEPSECS, SECISBP2, ZNF484, ZNF644, PTPN4, WDR33, C9orf72, CLHC1, TRAPPC13, JMY, ZNF141, CTAGE3P, RANBP6, ELF2, RBM12B, PIK3R4, RASA4CP, CREB1, RP11-553K23.2, CAPN7, PLCL2, HELQ, TMEM168,
PCDHA3, STAG1, COP1, FAM185A, ZNF510, ZSCAN12, BCLAF1, SENP6, NFXL1, ARL5B, TRAM1L1, FSD1L, ZNF680, TTLL7, PRIMPOL, ZBTB18, PPIEL, SCRN3, RLF, CDH12P2, ZKSCAN7, TSLIG2, ZNF518B, KLHL28, LCORL,
KBTBD7, ZSCAN26, ZCCHC10, PURG, PEX1, PTBP2, DCLRE1A, FIGLA, LZIC, ZNF354C, CYP7B1, CNTRL, CENPC, LAMTOR3, GPBP1, ZBTB26, SSBP2, EPC2, TBC1D19, VPS50, PCF11, KDM5B, PPP4R3B, MINDY3, PCDHA11,
TRAPPC11, NAA35, GLCCI1, ZUP1, MEIS1, KBTBD3, IPMK, ADGRB3, PCDHB3, RP11-611L7.2, CEP290, IFT70B, TBL1XR1, YEATS4, PRKRA, REV1, ZNF596, MACO1, RBBP4, KMT5B, NEK4, CCDC181, ARL6, RP11-562I5.1, ZFAND4,
TNPO1, ANKRD18EP, RCHY1, ZNF654, TRDMT1, PHIP, FAM114A2, PPM1A, PIGM, ZNF655, PGAP1, CARF, P2RY1, SEC22A, CNOT6L, NAA16, SF3B1, ANKRD31, WDCP, ZSCAN21, TXNDC16, LONRF1, ZHX1, TMEM161B, ZNF25,
ZNF184, BTAF1, ZFP62, STOX2, BBIP1, MRPS31, KANSL2, RP11-467H10.1, PPP1R9A, PPM1L, ZSCAN31, ATP8A1, KLHL24, MAP3K4, THUMPD2, AGO4, NR1D2, EIF3EP1, TYW1B, MTF2, DPY19L2, ODR4, HNRNPLL, NPY1R, UBXN10,
MAPK8, PHOSPHO2, CPSF6, RP11-74E24.2, ACTG1P1, ANKRD49, EPB41L5, TMEM244, CSRNP3, KIAA1958, SMARCAD1, SRPK2, RASGEF1B, STRBP, ZNF143, PIH1D2, AFTPH, ZNF638, MRPS31P4, SP3, ERCC6L2, RCOR3, NUP54, XPO4, CHD7,
ACVR2B, RP11-136C24.3, KIF27, TRIM24, LYSMD1, HACE1, ZNF322, YTHDC1, ZGRF1, PAPOLG, RP4-635E18.9, KLHL23, DCAF16, DEUP1, MCMDC2, ZFYVE16, ZNF33B, ARID4B, PGGT1B, CLNS1A, DOP1A, ZNF22, BTG1P1, GTF2I, USP1
